Organism: Rattus norvegicus
Source: Gene Ontology annotations
Aspect: molecular function
Evidence codes: IBA biological aspect of ancestor; IDA direct assay; IEA electronic annotation; ISO sequence orthology; ISS sequence or structural similarity

Genes annotated directly (2):
- Impdh1: enables, IEA; IBA; ISO
- Impdh2: enables, IDA PMID:2897864; IEA; ISS; IBA; 1 more

GO term: IMP dehydrogenase activity
Catalysis of the reaction: inosine 5'-phosphate + NAD+ + H2O = xanthosine 5'-phosphate + NADH + H+.
Identifier: GO:0003938
Parent terms: is a oxidoreductase activity, acting on the CH-OH group of donors, NAD or NADP as acceptor
